Set: regulation of amine transport
Species: Homo sapiens
Database: Harmonizome dataset GO Biological Process Annotations 2015
Description: Any process that modulates the frequency, rate or extent of the directed movement of amines into, out of or within a cell, or between cells, by means of some agent such as a transporter or pore. (Gene Ontology, GO_0051952)
Link: http://amigo.geneontology.org/amigo/term/GO:0051952
Set type: biological process

Genes (62):
- ADORA1 (adenosine A1 receptor)
- ADRA2A (adrenoceptor alpha 2A)
- ADRA2B (adrenoceptor alpha 2B)
- ADRA2C (adrenoceptor alpha 2C)
- AGT (angiotensinogen)
- AGTR2 (angiotensin II receptor type 2)
- ARG1 (arginase 1)
- ASPNAT (aspartate N-acetyltransferase)
- AVP (arginine vasopressin)
- AVPR1A (arginine vasopressin receptor 1A)
- C5 (complement C5)
- CACNA1A (calcium voltage-gated channel subunit alpha1 A)
- CARTPT (CART prepropeptide)
- CHGA (chromogranin A)
- CHRNA3 (cholinergic receptor nicotinic alpha 3 subunit)
- CHRNA4 (cholinergic receptor nicotinic alpha 4 subunit)
- CHRNA6 (cholinergic receptor nicotinic alpha 6 subunit)
- CHRNB2 (cholinergic receptor nicotinic beta 2 subunit)
- CLTRN (collectrin, amino acid transport regulator)
- CNR1 (cannabinoid receptor 1)
- CRH (corticotropin releasing hormone)
- CRHR1 (corticotropin releasing hormone receptor 1)
- CXCL12 (C-X-C motif chemokine ligand 12)
- DPYSL2 (dihydropyrimidinase like 2)
- DRD1 (dopamine receptor D1)
- DRD2 (dopamine receptor D2)
- DRD3 (dopamine receptor D3)
- DRD4 (dopamine receptor D4)
- DTNBP1 (dystrobrevin binding protein 1)
- FFAR3 (free fatty acid receptor 3)
- GCK (glucokinase)
- GDNF (glial cell derived neurotrophic factor)
- GRIK1 (glutamate ionotropic receptor kainate type subunit 1)
- GRK2 (G protein-coupled receptor kinase 2)
- GRM7 (glutamate metabotropic receptor 7)
- HRH3 (histamine receptor H3)
- HTR1B (5-hydroxytryptamine receptor 1B)
- HTR2A (5-hydroxytryptamine receptor 2A)
- HTR6 (5-hydroxytryptamine receptor 6)
- IL1RN (interleukin 1 receptor antagonist)
- KCNA2 (potassium voltage-gated channel subfamily A member 2)
- LEP (leptin)
- NPY2R (neuropeptide Y receptor Y2)
- NPY5R (neuropeptide Y receptor Y5)
- OXT (oxytocin/neurophysin I prepropeptide)
- OXTR (oxytocin receptor)
- P2RX7 (purinergic receptor P2X 7)
- P2RY1 (purinergic receptor P2Y1)
- P2RY12 (purinergic receptor P2Y12)
- PER2 (period circadian regulator 2)
- PINK1 (PTEN induced kinase 1)
- PRKN (parkin RBR E3 ubiquitin protein ligase)
- RAB3B (RAB3B, member RAS oncogene family)
- RAB3GAP1 (RAB3 GTPase activating protein catalytic subunit 1)
- SEPTIN2 (septin 2)
- SLC6A1 (solute carrier family 6 member 1)
- SNCA (synuclein alpha)
- SNCG (synuclein gamma)
- TACR2 (tachykinin receptor 2)
- TNF (tumor necrosis factor)
- TOR1A (torsin family 1 member A)
- TRH (thyrotropin releasing hormone)
